Organism: Homo sapiens
Source: Harmonizome dataset Sanger Dependency Map Cancer Cell Line Proteomics
Set type: cell line
Association: gene-cell line associations by differential expression of genes across cell lines
Measurement: protein expression by mass spectrometry

Higher abundance (99):
- EEF1A2 (eukaryotic translation elongation factor 1 alpha 2)
- VASP (vasodilator stimulated phosphoprotein)
- GRWD1 (glutamate rich WD repeat containing 1)
- ERICH1 (glutamate rich 1)
- RNH1 (ribonuclease/angiogenin inhibitor 1)
- PCYT2 (phosphate cytidylyltransferase 2, ethanolamine)
- SMAP2 (small ArfGAP2)
- PEX6 (peroxisomal biogenesis factor 6)
- INTS4 (integrator complex subunit 4)
- DDX3Y (DEAD-box helicase 3 Y-linked)
- SOD1 (superoxide dismutase 1)
- RHOG (ras homolog family member G)
- BMP2K (BMP2 inducible kinase)
- WBP2 (WW domain binding protein 2)
- ARHGEF1 (Rho guanine nucleotide exchange factor 1)
- NUDT4 (nudix hydrolase 4)
- ANK1 (ankyrin 1)
- HMBS (hydroxymethylbilane synthase)
- MIS18A (MIS18 kinetochore protein A)
- RNY3P9 (RNY3 pseudogene 9)
- RIOK2 (RIO kinase 2)
- RTTN (rotatin)
- RPL36AL (ribosomal protein L36a like)
- EEF2K (eukaryotic elongation factor 2 kinase)
- LYRM7 (LYR motif containing 7)
- CTNNBL1 (catenin beta like 1)
- FHL3 (four and a half LIM domains 3)
- SH3BGRL3 (SH3 domain binding glutamate rich protein like 3)
- ECHDC1 (ethylmalonyl-CoA decarboxylase 1)
- HSF1 (heat shock transcription factor 1)
- DCTN6 (dynactin subunit 6)
- MYL4 (myosin light chain 4)
- AGPAT5 (1-acylglycerol-3-phosphate O-acyltransferase 5)
- DNM3 (dynamin 3)
- SAMSN1 (SAM domain, SH3 domain and nuclear localization signals 1)
- USP15 (ubiquitin specific peptidase 15)
- GCDH (glutaryl-CoA dehydrogenase)
- BLVRB (biliverdin reductase B)
- RAVER1 (ribonucleoprotein, PTB binding 1)
- ALDH16A1 (aldehyde dehydrogenase 16 family member A1)
- DR1 (down-regulator of transcription 1)
- TRMT1 (tRNA methyltransferase 1)
- UROD (uroporphyrinogen decarboxylase)
- POLR3D (RNA polymerase III subunit D)
- NUDT19 (nudix hydrolase 19)
- SIGLEC12 (sialic acid binding Ig like lectin 12)
- FAH (fumarylacetoacetate hydrolase)
- MYLK (myosin light chain kinase)
- ITGA2B (integrin subunit alpha 2b)
- PNPO (pyridoxamine 5'-phosphate oxidase)
- SH3GLB1 (SH3 domain containing GRB2 like, endophilin B1)
- PIP4K2A (phosphatidylinositol-5-phosphate 4-kinase type 2 alpha)
- DIAPH1 (diaphanous related formin 1)
- SERPINB1 (serpin family B member 1)
- AK2 (adenylate kinase 2)
- WRNIP1 (WRN helicase interacting protein 1)
- MPP1 (MAGUK p55 scaffold protein 1)
- RUFY1 (RUN and FYVE domain containing 1)
- PTP4A2 (protein tyrosine phosphatase 4A2)
- PTGR3 (prostaglandin reductase 3)
- NUDT3 (nudix hydrolase 3)
- CSF3 (colony stimulating factor 3)
- NIPSNAP3A (nipsnap homolog 3A)
- PCMT1 (protein-L-isoaspartate (D-aspartate) O-methyltransferase)
- BCR (BCR activator of RhoGEF and GTPase)
- KLC2 (kinesin light chain 2)
- UBR4 (ubiquitin protein ligase E3 component n-recognin 4)
- LONP1 (lon peptidase 1, mitochondrial)
- ASMTL (acetylserotonin O-methyltransferase like)
- GLUL (glutamate-ammonia ligase)
- WDR89 (WD repeat domain 89)
- PSTPIP2 (proline-serine-threonine phosphatase interacting protein 2)
- SEPHS2 (selenophosphate synthetase 2)
- GART (phosphoribosylglycinamide formyltransferase, phosphoribosylglycinamide synthetase, phosphoribosylaminoimidazole synthetase)
- FN1 (fibronectin 1)
- ARMC6 (armadillo repeat containing 6)
- APOH (apolipoprotein H)
- DRAP1 (DR1 associated protein 1)
- PKN1 (protein kinase N1)
- MINPP1 (multiple inositol-polyphosphate phosphatase 1)
- CAPN1 (calpain 1)
- MAP3K7CL (MAP3K7 C-terminal like)
- MCM3AP (minichromosome maintenance complex component 3 associated protein)
- THUMPD1 (THUMP domain 1 NAT10 acetyltransferase adaptor)
- DNM2 (dynamin 2)
- RAB6B (RAB6B, member RAS oncogene family)
- PRKCB (protein kinase C beta)
- EPS15 (epidermal growth factor receptor pathway substrate 15)
- DMTN (dematin actin binding protein)
- TGFB1 (transforming growth factor beta 1)
- CDC37 (cell division cycle 37, HSP90 cochaperone)
- RPS4Y1 (ribosomal protein S4 Y-linked 1)
- ARHGEF2 (Rho/Rac guanine nucleotide exchange factor 2)
- HSD17B11 (hydroxysteroid 17-beta dehydrogenase 11)
- PFKL (phosphofructokinase, liver type)
- BLVRA (biliverdin reductase A)
- CLP1 (cleavage factor polyribonucleotide kinase subunit 1)
- SCFD2 (sec1 family domain containing 2)
- UNC13D (unc-13 homolog D)

Lower abundance (100):
AAGAB, ALDH7A1, ALG13, ANKLE2, ARFGEF2, ASPM, ATP6AP2, BET1, CBX8, CCDC117, CEP97, CHCHD4, CIT, COA6, CPNE3, CTDSPL2, CTSZ, CTTN, CWC25, CYB5R1, DHCR24, DOCK8, DTX4, ELP2, EMC1,
EMC6, EMC7, EOGT, EP400, EPHX1, ERGIC3, ERP29, FDX1, GCC1, GNG12, GSTP1, GSTZ1, HACL1, HM13, HMOX2, HRCT1, IGF1R, IGF2BP2, INTS3, ITGA3, KAT8, LEMD2, LYPLAL1, MAPT, MARCKS,
MICAL2, MIPEP, MRPS10, MSL1, MYO6, NAA20, NECAB2, NME3, NT5C3A, NUF2, NUMBL, ORC4, PCYT1B, PDIA4, PFN2, PIK3AP1, PRDX2, RAB15, RAB1A, RAB33B, RAB3GAP1, RFC1, RFC5, RNF7, RRM1,
S100A16, SAA1, SAR1A, SLC25A1, SLC25A5, SLC4A7, SPECC1L, SPG7, SPTAN1, STX6, SUN1, SUPT7L, TAP2, TCF20, TDRD5, TGOLN2, TNS3, TSLIG1, TYW1, UBIAD1, VAPB, VMA22, XRCC4, ZC3H14, ZNF638

Gene set: MEG-01
cell line derived from Chronic Myelogenous Leukemia Tumour (Cell Model Passports, SIDM00526)
Link: https://cellmodelpassports.sanger.ac.uk/passports/SIDM00526
